Gene list: naip
Species: Homo sapiens
Database: Harmonizome dataset GeneRIF Biological Term Annotations
Description: NLR family, apoptosis inhibitory protein. This gene is part of a 500 kb inverted duplication on chromosome 5q13. This duplicated region contains at least four genes and repetitive elements which make it prone to rearrangements and deletions. The repetitiveness and complexity of the sequence have also caused difficulty in determining the organization of this genomic region. This copy of the gene is full length; additional copies with truncations and internal deletions are also present in this region of chromosome 5q13. It is thought that this gene is a modifier of spinal muscular atrophy caused by mutations in a neighboring gene, SMN1. The protein encoded by this gene contains regions of homology to two baculovirus inhibitor of apoptosis proteins, and it is able to suppress apoptosis induced by various signals. Alternatively spliced transcript variants encoding distinct isoforms have been found for this gene. [provided by RefSeq, Jul 2008] (NCBI Entrez Gene Database, 4671)
Set type: biological term
Association: gene-biological term associations from literature-supported statements describing functions of genes
Measurement: association by literature curation

Genes (12):
BIRC2, BIRC3, CASP9, FAM32A, LOC647859, NAIP, PAX2, SERF1A, SMN1, SMN2, TEAD1, YAP1
